# mitotic actomyosin contractile ring, distal actin filament layer

Organism: Candida parapsilosis CDC317
Source: Gene Ontology annotations
Aspect: cellular component
Evidence codes: IEA electronic annotation

The region of the mitotic actomyosin ring containing actin filaments and cross linkers, myosin motors, and connections to the plasma membrane through the intermediate layer. It is further from the plasma membrane than the intermediate layer which it is adjacent to.

Genes annotated directly: located in, IEA (4):
- SAC6 (fimbrin)
- ACT1 (actin)
- MYO1 (myosin 1)
- BMH1 (14-3-3 family protein)

Identifier: GO:0120106
Synonyms: actomyosin contractile ring, distal actin filament layer
Parent terms: is a cellular anatomical structure; part of mitotic actomyosin contractile ring
